Guide to Pharmacology Chemical Ligands of Receptors
Organism: Homo sapiens
Source: Harmonizome
Chemical ligand-receptor interactions curated by experts

MC1R, MC3R, MC4R, MC5R (SHU9119)
OPRK1, OPRM1 (buprenorphine; A morphinane alkaloid that is 7,8-dihydromorphine 6-O-methyl ether in which positions 6 and 14 are joined by a -CH2CH2- bridge, one of the hydrogens of the N-methyl group is substituted by cyclopropyl, and a hydrogen at position 7 is substituted by a 2-hydroxy-3,3-dimethylbutan-2-yl group. (Chemical Entities of Biological Interest Ontology, CHEBI_3216))
MCHR1 (S36541)
NR1I2 (SR12813; An organic phosphonate that is the tetraethyl ester of [2-(3,5-di-tert-butyl-4-hydroxyphenyl)ethene-1,1-diyl]bis(phosphonic acid). (Chemical Entities of Biological Interest Ontology, CHEBI_77317))
AGTR1 (candesartan; A benzimidazolecarboxylic acid that is 1H-benzimidazole-7-carboxylic acid substituted by an ethoxy group at position 2 and a ({2'-(1H-tetrazol-5-yl)[1,1'-biphenyl]-4-yl}methyl) group at position 1. It is a angiotensin receptor antagonist used for the treatment of hypertension. (Chemical Entities of Biological Interest Ontology, CHEBI_3347))
ADRA2A, ADRA2B, ADRA2C (dexmedetomidine)
HCAR2 (MK 0354)
GRM1 (compound 23c [PMID:17929793])
PTAFR (ABT-491)
ADRB2, ADRB3 (ICI 118551; An indane substituted at position 7 by a methyl group and at position 4 by a 3-(isopropylamino)-2-hydroxybutoxy group (the 2R,3S-diastereomer). (Chemical Entities of Biological Interest Ontology, CHEBI_73289))
SSTR1, SSTR2, SSTR3, SSTR4, SSTR5 (L-362 855)
MLNR (motilin-(1-13) (human))
CD80, CD86 (abatacept)
ADRB1, ADRB2 (indacaterol)
CCR3 (BMS compound 87b)
F2RL3 (AYPGKF-NH2)
GRM2 (MGS0028)
HTR1A (WAY-100135)
BRAF (dabrafenib; An organofluorine compound and antineoplastic agent, used as its mesylate salt in treatment of metastatic melanoma. (Chemical Entities of Biological Interest Ontology, CHEBI_75045))
C5AR2 (C5a hexapeptide analogue)
HRH1 (chlorpheniramine)
ESR1, ESR2, GPER1, KCNMA1, NR1I2 (17β-estradiol; The 17beta-isomer of estradiol. (Chemical Entities of Biological Interest Ontology, CHEBI_16469))
P2RY11, P2RY13, P2RY2, P2RY4, P2RY6 (reactive blue-2; An anthraquinone that has formula C29H20ClN7O11S3. (Chemical Entities of Biological Interest Ontology, CHEBI_34946))
NR3C2 (spironolactone; A steroid lactone that is 17alpha-pregn-4-ene-21,17-carbolactone substituted by an oxo group at position 3 and an alpha-acetylsulfanyl group at position 7. (Chemical Entities of Biological Interest Ontology, CHEBI_9241))
P2RY13 (MRS2603)
PDE1A, PDE1B, PDE1C, PDE5A, PDE7B, PDE9A (SCH51866)
ADORA3 (MPC-MECA)
GPR84 (undecanoic acid; A straight-chain, eleven-carbon saturated medium-chain fatty acid found in body fluids; the most fungitoxic of the C7:0 - C18:0 fatty acid series. (Chemical Entities of Biological Interest Ontology, CHEBI_32368))
GLRA1, GLRA2, TUBB (colchicine; An alkaloid that is a carbotricyclic compound comprising 5,6,7,9-tetrahydrobenzo[a]heptalene having four methoxy substituents at the 1-, 2-, 3- and 10-positions as well as an oxo group at the 9-position and an acetamido group at the 7-position. It has been isolated from the plants belonging to genus Colchicum. (Chemical Entities of Biological Interest Ontology, CHEBI_23359))
CTLA4 (ipilimumab)
